Disease: congenital hereditary endothelial dystrophy of cornea
Species: Xenopus tropicalis
Database: Alliance of Genome Resources disease annotations
Description: A corneal endothelial dystrophy that has material basis in homozygous or compound heterozygous mutation in the SLC4A11 gene, which encodes a sodium borate cotransporter, on chromosome 20p13 and is characterized by thickening and opacification of the cornea, altered morphology of the endothelium, and secretion of an abnormal collagenous layer at the Descemet membrane.
Identifier: DOID:0060649
Synonyms: CHED; CHED2; congenital hereditary endothelial dystrophy of the cornea; corneal dystrophy, congenital hereditary endothelial; corneal endothelial dystrophy 2; corneal endothelial dystrophy 2, autosomal recessive
Parent terms: is a autosomal recessive disease; is a corneal endothelial dystrophy; is a physical disorder
Evidence codes: IEA electronic annotation

Associated genes (1):
- slc4a11 (solute carrier family 4 member 11): implicated via orthology, IEA based on SLC4A11 (Hsa), Slc4a11 (Mmu)
